Organism: Escherichia coli K-12
Source: Gene Ontology annotations
Aspect: molecular function
Evidence codes: IBA biological aspect of ancestor; IDA direct assay; IEA electronic annotation

Genes annotated directly (1):
- pyrE: enables, IDA PMID:9222315; IEA; IBA

GO term: orotate phosphoribosyltransferase activity
Catalysis of the reaction: orotidine 5'-phosphate + diphosphate = orotate + 5-phospho-alpha-D-ribose 1-diphosphate.
Identifier: GO:0004588
Parent terms: is a pentosyltransferase activity
